# distal tubule development

Organism: Sus scrofa
Source: Gene Ontology annotations
Aspect: biological process
Evidence codes: IEA electronic annotation

The process whose specific outcome is the progression of the distal tubule over time, from its formation to the mature structure. In mammals, the distal tubule is a nephron tubule that begins at the macula densa and extends to the connecting tubule.

Genes annotated directly (3):
- JAG1 (jagged canonical Notch ligand 1): involved in, IEA
- NOTCH1 (notch receptor 1): involved in, IEA
- TFAP2B (transcription factor AP-2 beta): involved in, IEA

Further genes annotated to more specific terms (4):
- PKD1 (polycystin 1, transient receptor potential channel interacting)
- POU3F3 (POU class 3 homeobox 3)
- UMOD (uromodulin)
- WNK4 (WNK lysine deficient protein kinase 4)

Identifier: GO:0072017
Parent terms: is a nephron tubule development
Child terms with annotated genes: thick ascending limb development (2); distal convoluted tubule development (2); distal tubule morphogenesis (2); metanephric distal tubule development (3)
